Pathway: bile acid signaling pathway
Species: Rattus norvegicus
Database: Rat Genome Database Pathway Ontology annotations
Description: Bile acid binds to and activates several nuclear receptors such as the farnesoid X and liver X receptors as well as a cell surface G-protein- coupled receptor.
Identifier: PW:0001093
Parent terms: is a transcription factor mediated signaling pathway; is a lipid signaling pathway; is a transcription pathway via transcription factor mediated signaling
Evidence codes: ISO sequence orthology

Genes annotated directly (3):
- Cyp27a1 (cytochrome P450, family 27, subfamily a, polypeptide 1): ISO PMID:28774887
- Nr1h4 (nuclear receptor subfamily 1, group H, member 4): ISO PMID:28774887
- Cyp7a1 (cytochrome P450 family 7 subfamily A member 1): ISO PMID:28774887
